Organism: Mus musculus
Source: Enrichr library MGI Mammalian Phenotype Level 4 2024
Set type: genes associated with a phenotype
Resource: http://www.informatics.jax.org/

Genes (16):
Brd2 Lgals1 Zeb1 Atp11a Gli3 Psph Cnga2 Dlx5 MORC2 Klf7 Npc1 Ebf2 Zic3 Zfp423 Pax6 Cntn4

Gene list: Abnormal Olfactory Nerve Morphology MP:0005236
